Organism: Homo sapiens
Source: Rat Genome Database disease ontology annotations
Evidence codes: IAGP association of genotype and phenotype

Genes annotated directly (1):
- DIO1 (iodothyronine deiodinase 1): IAGP from ClinVar; IAGP from OMIM

Disease: Abnormal Thyroid Hormone Metabolism 2
Characterized by elevated serum reverse triiodothyronine (rT3) levels and rT3/T3 ratios. Caused by heterozygous mutation in the DIO1 gene on chromosome 1p32.
Identifier: DOID:9000651
Synonyms: THMA2
Parent terms: is a thyroid gland disease
